# lipid modification

Organism: Homo sapiens
Source: Harmonizome dataset GO Biological Process Annotations 2023
Set type: biological process
Association: gene-biological process associations from curated gene annotations
Measurement: association by literature curation

The covalent alteration of one or more fatty acids in a lipid, resulting in a change in the properties of the lipid. (Gene Ontology, GO_0030258)

Genes (43):
DGKQ, MBOAT4, CYP3A4, PLPPR2, CYP1A1, DGKK, PLPPR3, DGKD, CYP3A5, PLPP6, PLPPR1, ALOX5, CYP2E1, CYP2C8, PLPP3, ALOX15B, CYP4A22, PLPPR5, MBOAT2, DGKZ, DGKH, ALOX12, ALOX15, DGKB, SGPP2,
PLA2G7, PLPP5, DGKE, MBOAT1, LPCAT3, PORCN, EPHX2, PLPP2, PLPP4, DGKI, PLPPR4, CYP3A7, PLPP1, ALOX12B, DGKA, MBOAT7, SGPP1, DGKG

Link: http://amigo.geneontology.org/amigo/term/GO_0030258
